Term: combined oxidative phosphorylation deficiency 12
Species: Homo sapiens
Database: DISEASES (Jensen lab), knowledge channel; confidence from 1 to 5
Description: A combined oxidative phosphorylation deficiency characterized by infantile onset of hypotonia and delayed psychomotor development or developmental regression that has material basis in homozygous or compound heterozygous mutation in the EARS2 gene on chromosome 16p12.2.
Identifier: DOID:0111493
Synonyms: COXPD12; EARS2-RELATED CONDITION; EARS2-RELATED DISORDERS; leukoencephalopathy-thalamus and brainstem anomalies-high lactate syndrome; leukoencephalopathy with thalamus and brainstem involvement and high lactate; LTBL
Parent terms: is a autosomal recessive disease; is a combined oxidative phosphorylation deficiency; is a Leukoencephalopathies

Genes annotated directly (1):
- EARS2 (glutamyl-tRNA synthetase 2, mitochondrial): confidence 5, MedlinePlus
